autosomal recessive nonsyndromic deafness 115
Danio rerio, Alliance of Genome Resources disease annotations

An autosomal recessive nonsyndromic deafness characterized by onset in early childhood of severe sensorineural hearing impairment that has material basis in homozygous or compound heterozygous mutation in the SPNS2 gene on chromosome 17p13.2.

Identifier: DOID:0111643
Synonyms: autosomal recessive deafness 115; DFNB115; hearing loss, autosomal recessive 115; SPNS2-related condition
Parent terms: is a autosomal recessive nonsyndromic deafness
Evidence codes: IEA electronic annotation

Associated genes (1):
- spns2 (SPNS lysolipid transporter 2, sphingosine-1-phosphate): implicated via orthology, IEA based on SPNS2 (Hsa)
